# Impaired distal proprioception

Organism: Homo sapiens
Source: DisGeNET, all sources
Class: Finding

Score 0.1 to 0.3 (7):
ABCD1, POLG, CYP7B1, POLR3A, DARS2, TDP1, TWNK

UMLS: C4021585
